Structure: apical ectodermal ridge median fin fold
Species: Danio rerio
Database: Alliance of Genome Resources curated wild-type expression
Description: Apical ectodermal ridge that is part of the median fin fold.
Identifier: ZFA:0000717
Parent terms: is a apical ectodermal ridge; part of median fin fold
Aspect: zebrafish anatomy

Genes expressed here (6):
- gdf6a (growth differentiation factor 6a): (Pharyngula:Prim-15, RNA in situ); (Pharyngula:High-pec, RNA in situ); 2 more
- im:7150988 (im:7150988): (Hatching:Long-pec, RNA in situ); (Pharyngula:High-pec, RNA in situ)
- ogna (osteoglycin, paralog a): (Hatching:Long-pec, RNA in situ); (Pharyngula:High-pec, RNA in situ)
- rnpc3 (RNA-binding region (RNP1, RRM) containing 3): (Larval:Day 4, RNA in situ) PMID:29872546
- sp8a (sp8 transcription factor a): (Pharyngula:Prim-25, RNA in situ); (Pharyngula:Prim-15, RNA in situ)
- spint1a (serine peptidase inhibitor, Kunitz type 1 a): (Hatching:Long-pec, RNA in situ); (Pharyngula:High-pec, RNA in situ)
